microRNA set: negative regulation of cytokine production involved in immune response (GO:0002719)
Species: Mus musculus
Database: miEAA, GO Annotations indirect mature

microRNAs (9):
- mmu-let-7e-5p
- mmu-miR-19a-3p
- mmu-miR-466l-3p
- mmu-miR-351-5p
- mmu-miR-27a-3p
- mmu-miR-298-5p
- mmu-miR-15a-5p
- mmu-miR-296-3p
- mmu-miR-125b-5p
